Awakening Epilepsy
Homo sapiens, DisGeNET, curated associations

UMLS: C0751111
Class: Disease or Syndrome

Associated genes (82):
- ADRA2A (adrenoceptor alpha 2A): score 0.30; CTD; 1 papers
- AKT1 (AKT serine/threonine kinase 1): score 0.30; CTD; 1 papers
- ALB (albumin): score 0.30; CTD; 2 papers
- BDNF (brain derived neurotrophic factor): score 0.30; CTD; 1 papers
- CHD2 (chromodomain helicase DNA binding protein 2): score 0.30; CTD; 2 papers
- CHRM1 (cholinergic receptor muscarinic 1): score 0.30; CTD; 1 papers
- CHRM2 (cholinergic receptor muscarinic 2): score 0.30; CTD; 1 papers
- DDX3X (DEAD-box helicase 3 X-linked): score 0.30; CTD; 1 papers
- DNM1 (dynamin 1): score 0.30; CTD; 1 papers
- DYRK1A (dual specificity tyrosine phosphorylation regulated kinase 1A): score 0.30; CTD; 1 papers
- EEF1A2 (eukaryotic translation elongation factor 1 alpha 2): score 0.30; CTD; 1 papers
- ERN1 (endoplasmic reticulum to nucleus signaling 1): score 0.30; CTD; 1 papers
- FOXG1 (forkhead box G1): score 0.30; CTD; 1 papers
- FLNA (filamin A): score 0.30; CTD; 1 papers
- FOLR1 (folate receptor alpha): score 0.30; CTD; 1 papers
- FOS (Fos proto-oncogene, AP-1 transcription factor subunit): score 0.30; CTD; 1 papers
- FOSB (FosB proto-oncogene, AP-1 transcription factor subunit): score 0.30; CTD; 1 papers
- GABRB2 (gamma-aminobutyric acid type A receptor subunit beta2): score 0.30; CTD; 1 papers
- GABRB3 (gamma-aminobutyric acid type A receptor subunit beta3): score 0.30; CTD; 2 papers
- GFAP (glial fibrillary acidic protein): score 0.30; CTD; 1 papers
- GNAO1 (G protein subunit alpha o1): score 0.30; CTD; 1 papers
- GPX1 (glutathione peroxidase 1): score 0.30; CTD; 1 papers
- GRIN2A (glutamate ionotropic receptor NMDA type subunit 2A): score 0.30; CTD; 2 papers
- GRIN2B (glutamate ionotropic receptor NMDA type subunit 2B): score 0.30; CTD; 2 papers
- GRM1 (glutamate metabotropic receptor 1): score 0.30; CTD; 1 papers
- HNRNPU (heterogeneous nuclear ribonucleoprotein U): score 0.30; CTD; 1 papers
- ILK (integrin linked kinase): score 0.30; CTD; 1 papers
- KCNH1 (potassium voltage-gated channel subfamily H member 1): score 0.30; CTD; 2 papers
- KCNQ2 (potassium voltage-gated channel subfamily Q member 2): score 0.30; CTD; 2 papers
- MECP2 (methyl-CpG binding protein 2): score 0.30; CTD; 1 papers
- MEF2C (myocyte enhancer factor 2C): score 0.30; CTD; 2 papers
- NPY (neuropeptide Y): score 0.30; CTD; 2 papers
- NPY2R (neuropeptide Y receptor Y2): score 0.30; CTD; 1 papers
- OPRD1 (opioid receptor delta 1): score 0.30; CTD; 1 papers
- OPRM1 (opioid receptor mu 1): score 0.30; CTD; 1 papers
- P2RX4 (purinergic receptor P2X 4): score 0.30; CTD; 1 papers
- ABCB1 (ATP binding cassette subfamily B member 1): score 0.30; CTD; 2 papers
- POLG (DNA polymerase gamma, catalytic subunit): score 0.30; CTD; 1 papers
- POMC (proopiomelanocortin): score 0.30; CTD; 1 papers
- PURA (purine rich element binding protein A): score 0.30; CTD; 1 papers
- SCN1A (sodium voltage-gated channel alpha subunit 1): score 0.30; CTD; 4 papers
- SCN2A (sodium voltage-gated channel alpha subunit 2): score 0.30; CTD; 3 papers
- SCN8A (sodium voltage-gated channel alpha subunit 8): score 0.30; CTD; 2 papers
- SELENOW (selenoprotein W): score 0.30; CTD; 1 papers
- SLC1A1 (solute carrier family 1 member 1): score 0.30; CTD; 1 papers
- SLC1A2 (solute carrier family 1 member 2): score 0.30; CTD; 1 papers
- SLC1A3 (solute carrier family 1 member 3): score 0.30; CTD; 1 papers
- SLC6A1 (solute carrier family 6 member 1): score 0.30; CTD; 1 papers
- SLC12A2 (solute carrier family 12 member 2): score 0.30; CTD; 1 papers
- SNAP25 (synaptosome associated protein 25): score 0.30; CTD; 1 papers
- CDKL5 (cyclin dependent kinase like 5): score 0.30; CTD; 1 papers
- STXBP1 (syntaxin binding protein 1): score 0.30; CTD; 1 papers
- TGFB1 (transforming growth factor beta 1): score 0.30; CTD; 1 papers
- TSC1 (TSC complex subunit 1): score 0.30; CTD; 2 papers
- TSC2 (TSC complex subunit 2): score 0.30; CTD; 1 papers
- TXNRD1 (thioredoxin reductase 1): score 0.30; CTD; 1 papers
- UBE3A (ubiquitin protein ligase E3A): score 0.30; CTD; 1 papers
- VDAC1 (voltage dependent anion channel 1): score 0.30; CTD; 1 papers
- VDAC2 (voltage dependent anion channel 2): score 0.30; CTD; 1 papers
- SMC1A (structural maintenance of chromosomes 1A): score 0.30; CTD; 1 papers
- SPARCL1 (SPARC like 1): score 0.30; CTD; 1 papers
- KCNAB2 (potassium voltage-gated channel subfamily A regulatory beta subunit 2): score 0.30; CTD; 1 papers
- SYNGAP1 (synaptic Ras GTPase activating protein 1): score 0.30; CTD; 2 papers
- CERT1 (ceramide transporter 1): score 0.30; CTD; 1 papers
- STAMBP (STAM binding protein): score 0.30; CTD; 1 papers
- WDR45 (WD repeat domain 45): score 0.30; CTD; 1 papers
- P2RX2 (purinergic receptor P2X 2): score 0.30; CTD; 1 papers
- IQSEC2 (IQ motif and Sec7 domain ArfGEF 2): score 0.30; CTD; 1 papers
- CNTNAP2 (contactin associated protein 2): score 0.30; CTD; 2 papers
- AUTS2 (activator of transcription and developmental regulator AUTS2): score 0.30; CTD; 1 papers
- ANKRD11 (ankyrin repeat domain 11): score 0.30; CTD; 1 papers
- SLC4A10 (solute carrier family 4 member 10): score 0.30; CTD; 1 papers
- SLC12A5 (solute carrier family 12 member 5): score 0.30; CTD; 2 papers
- ARID1B (AT-rich interaction domain 1B): score 0.30; CTD; 1 papers
- PCDH19 (protocadherin 19): score 0.30; CTD; 1 papers
- ALG13 (ALG13 UDP-N-acetylglucosaminyltransferase subunit): score 0.30; CTD; 1 papers
- L2HGDH (L-2-hydroxyglutarate dehydrogenase): score 0.30; CTD; 1 papers
- ASXL3 (ASXL transcriptional regulator 3): score 0.30; CTD; 1 papers
- STX1B (syntaxin 1B): score 0.30; CTD; 1 papers
- RAB39B (RAB39B, member RAS oncogene family): score 0.30; CTD; 1 papers
- NEXMIF (neurite extension and migration factor): score 0.30; CTD; 1 papers
- HCN1 (hyperpolarization activated cyclic nucleotide gated potassium channel 1): score 0.30; CTD; 1 papers
